Organism: Homo sapiens
Source: Harmonizome dataset GeneRIF Biological Term Annotations
Set type: biological term
Association: gene-biological term associations from literature-supported statements describing functions of genes
Measurement: association by literature curation

Genes (701):
GLS VPREB1 CD82 NEDD9 TNFRSF1A SF1 CKAP4 PHGDH ELAVL1 MUC1 MYD88 MIR29B1 NFKB1 CX3CL1 IL25 ROCK2 PRKAB1 SULT2B1 SBDS BMP6 CAPN5 TNF PLAU CD44 FLT3LG
TAGLN FGFR1 PF4 MIR320A EPO CDH2 ITGAV EBAG9 IGF2BP3 GDF15 MMP21 CXCL5 MCAM MMP12 APOD JUN HSP90AA1 GSK3B BSG STAM2 TNFRSF11B ADCY8 TEK NOTCH4 IL1RN
KLRK1 IL10 CLEC11A GHRHR JAG2 TLR4 ERBB3 SMAD3 S1PR1 CD4 IGF1 HNRNPLL CSF2 MIR17HG SERPINF1 FLT1 FXYD5 FERMT2 JAZF1 ALDH1A1 TGFB1 CASP4 NTSR1 HPGD MCL1
ESR2 DYRK1B MKI67 STIM1 IGF1R THBS4 NR4A1 CSNK2A1 NEWENTRY TIMP1 GLP2R RAC1 ITGB6 TGFB3 MIR125A TBX21 CA9 AGTR1 MSI1 PAX8 ETV1 GPNMB NGF ZAP70 RB1
ITGA5 MMP1 CALCA MIR195 IFNGR1 CD9 FAS EGF MALAT1 KLF13 CDC37 HOXB9 WAS CCL4 CXCL10 LGALS1 PTH UCN2 NF2 EPHB2 SUZ12 FAAH CHST6 ATF3 CCR1
MIB1 ANXA2 CCND1 LCK YWHAE ACTA1 CAVIN1 CTH MYH10 PAEP VEGFA NPPA KRAS CARD10 GATA1 IFITM1 TP53 FOXO1 XBP1 INHA MMP3 NR4A2 GHRL TAC1 TNFRSF11A
CCN1 POSTN CD274 MTAP LGALS3 EZHIP CSF3 MIR222 MSH2 NGFR CCN4 MMP2 TIMP3 IL11RA LYN VEGFB TIMP2 MIR141 MIR99A NR1D1 NF1 TAGLN2 TLX2 KITLG KLF4
CD99 RPL13A ENG ANPEP TYMP PTGER4 OBSCN LIF FOS IL7 TGFBR2 MITF CCL3 IHH CCL2 MAPK8 IL11 SDHB FGF1 WT1 GATA3 IL1R2 COL18A1 AIMP1 MIR133B
IL6 SHH VHL CDK4 GBA1 KLK3 CTNNB1 PTX3 VCAM1 CCL21 GJA1 NOTCH3 PALLD SLC2A1 NRG1 SOD3 GHRH NR5A1 PTP4A3 SMAD2 PRKCB GHR FAP CAPN7 TGM2
F11R PRKCQ MIR21 CHI3L1 PRSS1 CRP ANXA2R CD28 RBL2 ITGB1 CD200 PRKCZ HMGA2 BMP4 MAF SLC22A1 MMP9 DICER1 FGFR2 BRCA2 VASH1 SRC CDKN1B BIRC5 FMOD
ITGA11 TP63 TGFBR1 CCL25 APP TWIST2 TLR3 PLD1 IL17A MIR137 PROK1 CCL5 FAT4 ABCB1 CXCR6 POU5F1 SEMA3F STAT3 TERT PTGER3 TIAM1 MIR494 HLA-G KLK7 CCR2
MDK ANGPT1 PTEN RAF1 MSX1 TGFA PTHLH SP7 LILRB1 MT2A KRT15 TGFBI AREG PROM1 MMP13 THBS1 ANGPT4 BCL2 MIR210 CXCR4 KCTD12 MMP14 NES MIR15A MS4A1
ALOX15 DKK1 SIRT1 PDIA3 RPS6KA1 MAPK3 EIF4E CYP27B1 PLCG1 DROSHA GNAS CALB2 MAPK14 CD74 GNRHR ARHGEF7 PPARG GSTT1 CD276 LGALS3BP PDGFRB ARRB2 TPSAB1 DPP4 GATA4
CX3CR1 PREX1 EPOR FOXF1 FLT4 DCN IL1A MME AKT2 BMP2 TNFSF11 PRUNE2 SDHC TCN1 LGALS9 ADAMTS15 INHBA THY1 FN1 VCAN PTH1R CAV1 AURKA DPYD MSR1
CDH5 LIMS1 HRAS TSLP CEACAM1 FGF7 CD248 CST9 LHCGR SLAMF7 PIK3CG TIE1 SRD5A1 MIF MMP8 TRPV1 BCL2L11 MTOR MIR125B1 DLL1 ZEB1 KLK6 AQP1 PDCD4 IGFBPL1
TRPM2 BMI1 SULF1 GUCY2C ETS1 PIM2 RPS6KB1 DDX39A TNPO1 FOXP3 MBTD1 PDPN KSR2 STIM2 DLL4 FGF4 LTBR HAND2 ABCG2 HSPA5 MYC CCR5 CFL1 KLF9 CSPG4
FGF9 MAP2K1 PLAUR FGF8 SFN PDGFRA NCR3 CAV3 THBD ADAMTS1 PDGFB MPL CXCR5 CCL11 MIR196B THPO IDO1 F2R PAK1 KDR STAR CDKN1C APOE AKT1 ORAI1
MMP7 IL1B MET ADIPOQ CAV2 AMH SERPINH1 PSAP CYP19A1 SP1 LPAR1 BHLHA15 TNC CADM1 CD7 AKR1C3 PPP3CA RBPMS2 PEBP1 GSN HSD11B2 L1CAM TGFB1I1 TLR2 STC1
CD200R1 C1QC BCAR1 MAPK1 ADAMTS9 CALR JAG1 MLH1 KCNH2 RAB25 CDH1 ALK WWTR1 BCL9 NR3C1 PDGFA PTGS2 PTGER2 HOXA10 CD40LG CCL20 CSF1 SLC1A5 PDE2A ICAM1
HIF1A SOD2 SVEP1 SELP TERF2IP RAPGEF3 CDKN2A SMTN PSMB5 VEGFC CCR9 USF1 ZFPM2 IL33 CDH23 PRL CXCL6 LUM P2RY6 SOX8 MYB SLCO2A1 S100A4 MIRLET7C MIR221
AR PDCD5 TOP2A PLCB3 CALD1 LAMC2 INSR JAK2 EGFR SERPINB5 OSGIN1 SDC1 F12 STAP2 RUNX2 PTK2 ESR1 CD69 PTN FOXO3 SPPL3 PIK3CD FGF10 NR0B1 CDKN2D
WNT9B CTNNBIP1 KLF12 GATA2 PHF1 ATP2B1 CCND3 NME1 HOXB13 SNAI1 HLA-B HDAC1 OXT SOD1 MYOCD PDCD1LG2 CRLF2 PROX1 SECTM1 MIR29B2 FOXL2 HMOX1 CENPF CYP17A1 ING4
IL22 GLI1 SPARC FGF18 ANO1 TGFB2 HGF GDF7 TNFSF13 LEP RHOA KIT IL4 CXCL13 ZBTB16 FASLG GNAQ EZR PTGS1 NRP1 TWIST1 PGR HSP90AB1 CCR7 CDKN1A
STAT5A HP WNT5A ITGB2 PAX2 CCNH CXCL12 ANGPT2 CD40 NOTCH1 TRPC1 BMPR2 TNFSF4 PHB2 AKIP1 BRAF BRCA1 HSD3B2 HSD17B2 COL1A1 P2RY14 PDE5A GLUD1 CEBPB CXCR1
IL6R SPP1 CA2 MIR16-1 HMGB1 CXCL3 MAGEC2 LDHA ILK TLR7 CCDC80 ADIPOR2 CTSD PSMD9 BID KLK2 LOXL2 MIR155 ABCC1 PIAS1 WNT3A ACTA2 CXCL1 PRKG1 NCK1
ALPL GHSR MIR126 NTRK1 AKT3 TNFSF10 CDK1 CCDC62 UCN3 FUT5 FGF2 WNT3 OSM ADAM17 BGLAP ACKR3 IL33R NPTX1 DKK3 MIR302A BMP1 AKR1C1 SERPINE1 F2RL1 ADIPOR1
CD34 AQP5 TYMS RXFP1 CXCL8 PRG2 RAPGEF4 PLG FSCN1 SDHD HOXB4 STS ERBB2 IL7R SDHA SQSTM1 FBLN1 AHR KCTD10 MDM2 TNFSF13B IL15 MAPKAPK2 SLC22A5 SLC2A4
CAMP EML4 IBSP GDF6 ADAMTS5 NR2F2 SLC16A1 FST IGFBP3 LILRB2 HBEGF SNAI2 ADSS1 SLC22A4 ZEB2 CCN2 RAP1A BMP7 SPRY2 IGFBP1 IL13 CASP3 HDAC8 HNRNPD PIK3CA
SMAD4

Gene list: stromal
